Gene set: positive regulation of stem cell differentiation
Species: Homo sapiens
Database: Harmonizome dataset GO Biological Process Annotations 2023
Description: Any process that activates or increases the frequency, rate or extent of stem cell differentiation. (Gene Ontology, GO_2000738)
Link: http://amigo.geneontology.org/amigo/term/GO_2000738
Set type: biological process
Association: gene-biological process associations from curated gene annotations
Measurement: association by literature curation

Genes (18):
DHX36 FOXC1 HOXB4 LTBP2 MTCH2 NKX2-5 NUDT21 PTN RBM24 SIRT6 SOX5 SOX6 SOX9 SP7 TACSTD2 TBX5 TCF15 TGFB2
